# positive regulation of miRNA metabolic process

Organism: Canis lupus familiaris
Source: Gene Ontology annotations
Aspect: biological process
Evidence codes: IEA electronic annotation

Any process that activates or increases the frequency, rate or extent of miRNA metabolic process.

Genes annotated directly (2):
- HRAS (HRas proto-oncogene, GTPase): involved in, IEA
- RELA (RELA proto-oncogene, NF-kB subunit): involved in, IEA

Further genes annotated to more specific terms (32):
GATA4 ATOH8 STAT3 SRF MRTFB GATA2 SMAD6 TGFB1 FOS ZSWIM8 NOTCH2 IL6 JUN SPI1 PNPT1 EGFR NOTCH3 GATA3 BMPR1A GNL3 FOXO3 NR3C1 TGFB2 EGR1 MYOCD
WT1 HIF1A NGFR TERT BMP4 FOSL1 SMAD4

Identifier: GO:2000630
Synonyms: positive regulation of microRNA metabolic process
Parent terms: is a positive regulation of RNA metabolic process; is a regulation of miRNA metabolic process
Regulates: positively regulates miRNA metabolic process
Child terms with annotated genes: positive regulation of miRNA transcription (31); positive regulation of miRNA catabolic process (2)
